# Infant-type hemispheric glioma ALK-altered

Organism: Homo sapiens
Source: Orphanet rare diseases and associated genes

Associated genes (1):
- ALK (ALK receptor tyrosine kinase): part of a fusion gene, PMID:36910660 PMID:37000961 PMID:36996378

Identifier: ORPHA:715697
Parent terms: is a Infant-type hemispheric glioma
